Organism: Saccharomyces cerevisiae S288C
Source: Saccharomyces Genome Database phenotype annotations

Genes whose perturbation gives this phenotype (1):
- VAC8 (protein anchor VAC8): null, classical genetics PMID:29789567

Phenotype: chemical compound accumulation: increased (carotenoid)
Parent terms: is a chemical compound accumulation: increased
